# mitral valve development

Organism: Homo sapiens
Source: Harmonizome dataset GO Biological Process Annotations 2025
Set type: biological process
Association: gene-biological process associations from curated gene annotations
Measurement: association by literature curation

The progression of the mitral valve over time, from its formation to the mature structure. (Gene Ontology, GO_0003174)

Genes (9):
- ACVR1 (activin A receptor type 1)
- ADAMTS19 (ADAM metallopeptidase with thrombospondin type 1 motif 19)
- AXIN2 (axin 2)
- BMPR1A (bone morphogenetic protein receptor type 1A)
- BMPR2 (bone morphogenetic protein receptor type 2)
- EFNA1 (ephrin A1)
- GJA5 (gap junction protein alpha 5)
- SMAD6 (SMAD family member 6)
- SOX4 (SRY-box transcription factor 4)

Link: http://amigo.geneontology.org/amigo/term/GO:0003174
